Lymphoma_Willenbrock04_29genes
Homo sapiens, GeneSigDB

Table S 4. The 29 genes that was matched in top 50 LOOCV t-test of the training set listed in table S2 for prediction of the preB and T ALL immunophenotypes.

Tissue: Lymphoma
Study organism: Human
Platform: affy_HG-Focus
Source paper: PMID 15152267, TableS41

Genes (15):
HLA-DMB, CD19, CD6, EGLN1, CTBP2, RGS10, MEF2C, RAI14, TSPAN13, SCMH1, JUP, LILRA6, INSR, CD74, CD24P4
